# mesoderm formation

Organism: Danio rerio
Source: ZFIN single-gene phenotypes, by affected structure or process
Aspect: biological process

The process that gives rise to the mesoderm. This process pertains to the initial formation of the structure from unspecified parts.

Genes whose perturbation gives this phenotype (3):
- wnt8a (wingless-type MMTV integration site family, member 8a): (disrupted) AB + MO3-wnt8a + MO4-wnt8a + MO5-wnt8a + MO6-wnt8a ZDB-PUB-051012-21
- gdf3 (growth differentiation factor 3): (decreased occurrence) gdf3<pr05/pr05> ZDB-PUB-171117-7; (decreased occurrence) gdf3<pr05> ZDB-PUB-171117-7
- dchs1b (dachsous cadherin-related 1b): (process quality) dchs1b<fh275/fh275> ZDB-PUB-150711-1

Further genes annotated to more specific terms (14):
snai1a, vsx1, foxh1, apela, tcf7l1a, osr1, cthrc1a, aggf1, klf2a, msgn1, def6a, npas4l, klf2b, etv5a

Identifier: GO:0001707
Parent terms: is a formation of primary germ layer; part of mesoderm morphogenesis
Child terms with annotated genes: mesoderm migration involved in gastrulation (2); axial mesoderm formation (3); mesodermal cell differentiation (10); paraxial mesoderm formation (4); lateral mesoderm formation (1); intermediate mesoderm formation (2)
